# Crouzon syndrome

Organism: Caenorhabditis elegans
Source: Alliance of Genome Resources disease annotations
Evidence codes: IEA electronic annotation

A craniosynostosis that involves premature fusion of certain skull bones. This early fusion prevents the skull from growing normally and affects the shape of the head and face. The disease is associated with mutations in the FGFR2 gene.

Associated genes (2):
- egl-15 (Myoblast growth factor receptor egl-15;receptor protein-tyrosine kinase): implicated via orthology, IEA based on FGFR2 (Hsa), Fgfr2 (Mmu)
- eftu-2 (Tr-type G domain-containing protein): implicated via orthology, IEA based on EFTUD2 (Hsa)

Further genes annotated to more specific terms (18):
myo-3, fkh-8, rpac-19, sap-49, tsr-2, dhod-1, src-1, rpac-40, rps-28, sftb-2, ref-2, rpoa-1, unc-54, myo-2, src-2, rpoa-2, myo-1, myo-5

Identifier: DOID:2339
Synonyms: CFD1; craniofacial dysarthroses; Craniofacial Dysarthrosis; craniofacial dysostoses; Craniofacial Dysostosis; Craniofacial Dysostosis Syndrome
Parent terms: is a craniosynostosis
Child terms with annotated genes: Crouzon syndrome-acanthosis nigricans syndrome (1); Freeman-Sheldon syndrome (5); Mandibulofacial Dysostosis (14)
